acetylesterase activity
Danio rerio, Gene Ontology annotations

Catalysis of the reaction: an acetic ester + H2O = an alcohol + acetate.

Identifier: GO:0008126
Parent terms: is a short-chain carboxylesterase activity
Child terms with annotated genes: sialate O-acetylesterase activity (1)
Aspect: molecular function
Evidence codes: IBA biological aspect of ancestor; IEA electronic annotation; ISS sequence or structural similarity

Genes annotated directly (4):
- cel.1 (carboxyl ester lipase, tandem duplicate 1): enables, IEA
- cel.2 (carboxyl ester lipase, tandem duplicate 2): enables, IEA
- abhd2a (abhydrolase domain containing 2, acylglycerol lipase a): enables, IEA; ISS; IBA
- abhd2b (abhydrolase domain containing 2, acylglycerol lipase b): enables, IEA; ISS; IBA

Further genes annotated to more specific terms (1):
siae
